# 639-V

Organism: Homo sapiens
Source: Harmonizome dataset Sanger Dependency Map Cancer Cell Line Proteomics
Set type: cell line
Association: gene-cell line associations by differential expression of genes across cell lines
Measurement: protein expression by mass spectrometry

cell line derived from Bladder Carcinoma Tumour (Cell Model Passports, SIDM00999)

Higher abundance (97):
PPME1, AIP, SVIL, DYNC1LI1, KLC2, OXCT1, PRKAR2A, ALDH1A2, LOC105375357, SNCG, COA4, KHSRP, TUBGCP3, CSTF2, YWHAH, USE1, HACL1, FLNC, MAP4, OTUD4, RP2, HDDC3, TAGLN, UBE2C, TUBB6,
PSIP1, KPNA1, APC2, HAUS3, CETN2, FAM50A, CENPV, NADK2, BOD1L1, ZC3H14, RBM15, POLDIP3, MAPK13, TP53, ZMYND11, ACTL6B, MBIP, NDRG3, LMO7, NGRN, DCTN6, C1QBP, GCDH, MPHOSPH8, ADISSP,
GPKOW, HYOU1, GSK3A, PPDPF, ANAPC5, HNRNPUL2, EIF2S2, MYH10, TOMM34, MANF, CHTF18, XPO6, BACC1, HEATR5B, BLTP3A, LACTB2, COL5A2, XRN2, DYNLRB1, DDX31, LOC105373020, FXR2, PCF11, HMBS, RBM4,
TIMM44, TIPIN, SNX12, YAP1, DAG1, UBQLN2, RAB23, SHMT1, SORT1, WDR70, SPTA1, MECP2, CEL, THOC1, CNN2, HMGB3, NUP50, AMOT, MTMR12, RBBP7, HNRNPH2, GLT8D1

Lower abundance (98):
KATNAL1, HARS2, BCAP29, PITPNM1, PIK3R4, NTF3, LOC105378547, MSH2, BUB1B, LCOR, PTRH2, CCDC71L, PPOX, BRCA1, ALAD, ZKSCAN2, ANKH, COG4, TCHHL1, TSLIG1, GTF3C2, GFAP, CDK5RAP1, FAR1, MTERF4,
SMARCD1, MMP3, OCIAD2, SMAD3, MAST4, GPC6, N4BP1, TMEM43, TRIM23, LDAH, GSTCD, PCLO, SPDL1, AMOTL1, MZT2B, ADO, SLC25A13, RARS2, TPST1, TTYH3, CMAS, KRT19, ACOX1, CRBN, IARS2,
SPRYD4, FNBP1L, XPO7, HAUS4, OPA3, HERC2, FASTKD2, DNMT3A, TTC17, SIPA1L3, HERC1, CDKAL1, FABP1, PTP4A1, DDX19A, MAPK9, HAUS1, PLEKHA6, SLC12A4, CCNYL1, OR8B8, ANXA1, PLCD3, ZNF106, CAB39L,
RAB3B, SDSL, CEP350, CLTA, HKDC1, NR2F6, UTP20, L1RE1, CLTCL1, RMDN3, PDE10A, RNF149, CST7, MOGS, CRABP2, CCSER2, B3GALT6, UBE2G2, RPAP2, MRTO4, SLC25A46, CLTC, AUP1

Link: https://cellmodelpassports.sanger.ac.uk/passports/SIDM00999
